neutrophil-mediated killing of fungus
Macaca mulatta, Gene Ontology annotations

The directed killing of a fungal cell by a neutrophil.

Identifier: GO:0070947
Synonyms: neutrophil mediated killing of fungus
Parent terms: is a neutrophil-mediated killing of symbiont cell; part of defense response to fungus
Aspect: biological process
Evidence codes: IEA electronic annotation

Genes annotated directly (3):
- ARG1 (arginase 1): involved in, IEA
- ELANE (elastase, neutrophil expressed): involved in, IEA
- MPO (myeloperoxidase): involved in, IEA
